agammaglobulinemia 5
Mus musculus, Alliance of Genome Resources disease annotations

An agammaglobulinemia that has material basis in heterozygous mutation in the LRRC8A gene on chromosome 9q34.

Identifier: DOID:0080588
Synonyms: AGM5; autosomal dominant agammaglobulinemia 5; autosomal dominant agammaglobulinemia due to LRRC8A defect
Parent terms: is a autosomal dominant disease; is a agammaglobulinemia
Evidence codes: IEA electronic annotation

Associated genes (1):
- Lrrc8a (leucine rich repeat containing 8A VRAC subunit A): implicated via orthology, IEA based on LRRC8A (Hsa)
